Organism: Homo sapiens
Source: miEAA, miRPathDB KEGG mature

microRNAs (17):
hsa-miR-6816-3p, hsa-miR-195-5p, hsa-miR-15b-5p, hsa-miR-34a-5p, hsa-miR-15a-5p, hsa-miR-941, hsa-miR-16-5p, hsa-miR-29a-3p, hsa-miR-944, hsa-miR-451a, hsa-miR-30c-5p, hsa-miR-660-5p, hsa-miR-30a-5p, hsa-miR-93-3p, hsa-miR-379-3p, hsa-miR-155-5p, hsa-miR-3131

microRNA set: Ubiquitin mediated proteolysis
